Organism: Rattus norvegicus
Source: Alliance of Genome Resources disease annotations
Evidence codes: IEA electronic annotation

Associated genes (1):
- Krt16 (keratin 16): implicated via orthology, IEA based on KRT16 (Hsa)

Disease: focal nonepidermolytic palmoplantar keratoderma 1
A focal nonepidermolytic palmoplantar keratoderma that has material basis in heterozygous mutation in the KRT16 gene on chromosome 17q21.2.
Identifier: DOID:0111709
Synonyms: FNEPPK1; PPKFNE
Parent terms: is a autosomal dominant disease; is a focal nonepidermolytic palmoplantar keratoderma
